Organism: Saccharomyces cerevisiae S288C
Source: Gene Ontology annotations
Aspect: biological process
Evidence codes: IBA biological aspect of ancestor; IMP mutant phenotype

Genes annotated directly (4):
- VPS3 (CORVET complex subunit VPS3): involved in, IBA
- NCE102 (Nce102p): acts upstream of or within, IMP (occurs in vacuolar membrane; occurs in membrane raft) PMID:33114062
- CMR2 (Cmr2p): involved in, IMP (part of response to osmotic stress) PMID:35766356
- VAM6 (Vam6p): involved in, IBA

Further genes annotated to more specific terms (31):
- SEC17 (alpha-soluble NSF attachment protein SEC17)
- SWF1 (palmitoyltransferase SWF1)
- NYV1 (Nyv1p)
- OPT2 (Opt2p)
- VAM7 (Vam7p)
- YHR138C (uncharacterized protein)
- VPS33 (tethering complex ATP-binding subunit VPS33)
- TRX1 (thioredoxin TRX1)
- PEP5 (tethering complex subunit PEP5)
- YKT6 (palmitoyltransferase YKT6)
- VAC8 (protein anchor VAC8)
- VTC3 (vacuolar transporter chaperone)
- VAM10 (Vam10p)
- VTC2 (vacuolar transporter chaperone)
- PFA3 (palmitoyltransferase PFA3)
- CMD1 (calmodulin)
- BPT1 (ATP-binding cassette bilirubin transporter BPT1)
- VPS16 (tethering complex subunit VPS16)
- YCF1 (ATP-binding cassette glutathione S-conjugate transporter YCF1)
- VTC1 (Vtc1p)
- PHO80 (Pho80p)
- IVY1 (Ivy1p)
- CLN3 (cyclin CLN3)
- VPS41 (Vps41p)
- VTI1 (v-SNARE protein VTI1)
- PBI2 (Pbi2p)
- TRX2 (thioredoxin TRX2)
- PAH1 (phosphatidate phosphatase PAH1)
- PEP3 (tethering complex subunit PEP3)
- VAM3 (SNAP receptor VAM3)
- SEC18 (AAA family ATPase SEC18)

GO term: vacuole fusion
Merging of two or more vacuoles, or of vacuoles and vesicles within a cell to form a single larger vacuole.
Identifier: GO:0097576
Parent terms: is a vacuole organization; is a organelle fusion
Child terms with annotated genes: vacuole fusion, non-autophagic (32); vesicle fusion with vacuole (2)
